GO term: 5'-3' DNA/RNA helicase activity
Species: Candida parapsilosis CDC317
Database: Gene Ontology annotations
Description: Unwinding of a DNA/RNA duplex in the 5' to 3' direction, driven by ATP hydrolysis.
Identifier: GO:0033678
Synonyms: 5' to 3' DNA/RNA helicase activity; ATP-dependent 5' to 3' DNA/RNA helicase activity; ATP-dependent 5'-3' DNA/RNA helicase activity
Parent terms: is a DNA/RNA helicase activity
Aspect: molecular function
Evidence codes: IEA electronic annotation

Genes annotated directly (1):
- PIF1 (DNA helicase): enables, IEA
